Organism: Mus musculus
Source: miEAA, GO Annotations indirect mature

microRNAs (48):
- mmu-miR-106a-5p
- mmu-miR-106b-5p
- mmu-miR-132-3p
- mmu-miR-136-5p
- mmu-miR-149-5p
- mmu-miR-15a-5p
- mmu-miR-17-5p
- mmu-miR-181a-5p
- mmu-miR-20a-5p
- mmu-miR-20b-5p
- mmu-miR-22-3p
- mmu-miR-223-3p
- mmu-miR-26a-5p
- mmu-miR-297a-5p
- mmu-miR-301b-3p
- mmu-miR-3064-5p
- mmu-miR-3076-3p
- mmu-miR-3085-3p
- mmu-miR-3087-3p
- mmu-miR-30e-5p
- mmu-miR-3110-5p
- mmu-miR-3112-5p
- mmu-miR-324-3p
- mmu-miR-335-3p
- mmu-miR-340-5p
- mmu-miR-344d-3p
- mmu-miR-344e-3p
- mmu-miR-3470b
- mmu-miR-34a-5p
- mmu-miR-362-5p
- mmu-miR-376b-3p
- mmu-miR-381-3p
- mmu-miR-410-3p
- mmu-miR-466i-3p
- mmu-miR-466l-3p
- mmu-miR-467b-5p
- mmu-miR-467c-5p
- mmu-miR-467d-5p
- mmu-miR-467e-5p
- mmu-miR-467h
- mmu-miR-5101
- mmu-miR-5108
- mmu-miR-5125
- mmu-miR-539-3p
- mmu-miR-590-3p
- mmu-miR-669f-3p
- mmu-miR-7b-5p
- mmu-miR-93-5p

microRNA set: histone acetylation (GO:0016573)
